# abnormal hand morphology

Organism: Homo sapiens
Source: Harmonizome dataset HPO Gene-Disease Associations
Set type: phenotype
Association: gene-phenotype associations by mapping disease genes to disease phenotypes
Measurement: association by data aggregation

Any structural anomaly of the hand. (Human Phenotype Ontology, HP_0005922)

Genes (149):
- SUFU (SUFU negative regulator of hedgehog signaling)
- TRPV4 (transient receptor potential cation channel subfamily V member 4)
- WNT5A (Wnt family member 5A)
- EVC (EvC ciliary complex subunit 1)
- FOS (Fos proto-oncogene, AP-1 transcription factor subunit)
- RAD51C (RAD51 paralog C)
- BMP4 (bone morphogenetic protein 4)
- PTCH2 (patched 2)
- SOX11 (SRY-box transcription factor 11)
- CLCN7 (Cl-/H+ antiporter 7)
- H19 (H19 imprinted maternally expressed transcript)
- PHGDH (phosphoglycerate dehydrogenase)
- CHD7 (chromodomain helicase DNA binding protein 7)
- ABCA12 (ATP binding cassette subfamily A member 12)
- TFAP2A (transcription factor AP-2 alpha)
- ACVR1 (activin A receptor type 1)
- SHANK3 (SH3 and multiple ankyrin repeat domains 3)
- AGPAT2 (1-acylglycerol-3-phosphate O-acyltransferase 2)
- ESCO2 (establishment of sister chromatid cohesion N-acetyltransferase 2)
- HOXD13 (homeobox D13)
- PHF8 (PHD finger protein 8)
- PUF60 (poly(U) binding splicing factor 60)
- IFT43 (intraflagellar transport 43)
- CNTN1 (contactin 1)
- IRX5 (iroquois homeobox 5)
- CANT1 (calcium activated nucleotidase 1)
- IFT122 (intraflagellar transport 122)
- BCR (BCR activator of RhoGEF and GTPase)
- SMARCB1 (SWI/SNF related BAF chromatin remodeling complex subunit B1)
- SLC26A2 (solute carrier family 26 member 2)
- PIGL (phosphatidylinositol glycan anchor biosynthesis class L)
- STAMBP (STAM binding protein)
- FANCC (FA complementation group C)
- MAPK1 (mitogen-activated protein kinase 1)
- KMT2D (lysine methyltransferase 2D)
- SETBP1 (SET binding protein 1)
- RPS6KA3 (ribosomal protein S6 kinase A3)
- ROR2 (ROR family WNT receptor 2)
- KDM5C (lysine demethylase 5C)
- CRKL (CRK like proto-oncogene, adaptor protein)
- DOCK6 (dedicator of cytokinesis 6)
- INSR (insulin receptor)
- COL10A1 (collagen type X alpha 1 chain)
- COMP (cartilage oligomeric matrix protein)
- BSCL2 (BSCL2 lipid droplet biogenesis associated, seipin)
- PSAT1 (phosphoserine aminotransferase 1)
- CHRND (cholinergic receptor nicotinic delta subunit)
- GGCX (gamma-glutamyl carboxylase)
- IHH (Indian hedgehog signaling molecule)
- JAG1 (jagged canonical Notch ligand 1)
- DSP (desmoplakin)
- CHRNA1 (cholinergic receptor nicotinic alpha 1 subunit)
- SDHB (succinate dehydrogenase complex iron sulfur subunit B)
- GATA1 (GATA binding protein 1)
- EIF4A3 (eukaryotic translation initiation factor 4A3)
- PIGV (phosphatidylinositol glycan anchor biosynthesis class V)
- ZBTB20 (zinc finger and BTB domain containing 20)
- ARSL (arylsulfatase L)
- KIT (KIT proto-oncogene, receptor tyrosine kinase)
- POC1A (POC1 centriolar protein A)
- BRCA2 (BRCA2 DNA repair associated)
- MOGS (mannosyl-oligosaccharide glucosidase)
- KMT2A (lysine methyltransferase 2A)
- TPM2 (tropomyosin 2)
- ARHGAP31 (Rho GTPase activating protein 31)
- ZDHHC15 (zDHHC palmitoyltransferase 15)
- DST (dystonin)
- PALB2 (partner and localizer of BRCA2)
- PDGFRA (platelet derived growth factor receptor alpha)
- SEMA3E (semaphorin 3E)
- FANCD2 (FA complementation group D2)
- FANCA (FA complementation group A)
- NSD1 (nuclear receptor binding SET domain protein 1)
- FAM111A (FAM111 trypsin like peptidase A)
- EIF2AK3 (eukaryotic translation initiation factor 2 alpha kinase 3)
- SLX4 (SLX4 structure-specific endonuclease subunit)
- SMARCE1 (SWI/SNF related BAF chromatin remodeling complex subunit E1)
- RNU4ATAC (RNA, U4atac small nuclear)
- COL2A1 (collagen type II alpha 1 chain)
- NFIX (nuclear factor I X)
- RPS19 (ribosomal protein S19)
- PTHLH (parathyroid hormone like hormone)
- MIR17HG (miR-17-92a-1 cluster host gene)
- BMP2 (bone morphogenetic protein 2)
- MASP1 (MBL associated serine protease 1)
- ABCC9 (ATP binding cassette subfamily C member 9)
- PTCH1 (patched 1)
- PCNT (pericentrin)
- RECQL4 (RecQ like helicase 4)
- PTF1A (pancreas associated transcription factor 1a)
- TRPS1 (transcriptional repressor GATA binding 1)
- GNAS (GNAS complex locus)
- OFD1 (OFD1 centriole and centriolar satellite protein)
- BMPR1B (bone morphogenetic protein receptor type 1B)
- CHST3 (carbohydrate sulfotransferase 3)
- EDA2R (ectodysplasin A2 receptor)
- HOXA13 (homeobox A13)
- BRIP1 (BRCA1 interacting DNA helicase 1)
- ZMPSTE24 (zinc metallopeptidase STE24)
- HESX1 (HESX homeobox 1)
- ATP2A2 (ATPase sarcoplasmic/endoplasmic reticulum Ca2+ transporting 2)
- FGFR2 (fibroblast growth factor receptor 2)
- SALL4 (spalt like transcription factor 4)
- PHF6 (PHD finger protein 6)
- CUL7 (cullin 7)
- DHODH (dihydroorotate dehydrogenase (quinone))
- MGP (matrix Gla protein)
- PRKAR1A (protein kinase cAMP-dependent type I regulatory subunit alpha)
- WNT7A (Wnt family member 7A)
- SMAD4 (SMAD family member 4)
- TBX3 (T-box transcription factor 3)
- EZH2 (enhancer of zeste 2 polycomb repressive complex 2 subunit)
- FLNA (filamin A)
- CAV1 (caveolin 1)
- RMRP (RNA component of mitochondrial RNA processing endoribonuclease)
- FANCE (FA complementation group E)
- SDHC (succinate dehydrogenase complex subunit C)
- ARID1A (AT-rich interaction domain 1A)
- COL7A1 (collagen type VII alpha 1 chain)
- CTSK (cathepsin K)
- LRP4 (LDL receptor related protein 4)
- FIG4 (FIG4 phosphoinositide 5-phosphatase)
- RUNX2 (RUNX family transcription factor 2)
- ALOX12B (arachidonate 12-lipoxygenase, 12R type)
- RBBP8 (RB binding protein 8, endonuclease)
- GPC3 (glypican 3)
- FGFR3 (fibroblast growth factor receptor 3)
- EVC2 (EvC ciliary complex subunit 2)
- EOGT (EGF domain specific O-linked N-acetylglucosamine transferase)
- SMARCA4 (SWI/SNF related BAF chromatin remodeling complex subunit ATPase 4)
- PORCN (porcupine O-acyltransferase)
- ASNS (asparagine synthetase (glutamine-hydrolyzing))
- GJA1 (gap junction protein alpha 1)
- EDA (ectodysplasin A)
- WDR35 (WD repeat domain 35)
- DHCR7 (7-dehydrocholesterol reductase)
- RBPJ (recombination signal binding protein for immunoglobulin kappa J region)
- ACAN (aggrecan)
- FGFR1 (fibroblast growth factor receptor 1)
- KCNJ8 (potassium inwardly rectifying channel subfamily J member 8)
- NOTCH2 (notch receptor 2)
- ARID1B (AT-rich interaction domain 1B)
- GDF5 (growth differentiation factor 5)
- WDR19 (WD repeat domain 19)
- CHRNG (cholinergic receptor nicotinic gamma subunit)
- NOTCH1 (notch receptor 1)
- TBC1D24 (TBC1 domain family member 24)
- LMNA (lamin A/C)
- NOG (noggin)

Link: http://compbio.charite.de/hpoweb/showterm?id=HP:0005922
